Organism: Rattus norvegicus
Source: Gene Ontology annotations
Aspect: biological process
Evidence codes: IEA electronic annotation; ISO sequence orthology

Genes annotated directly (4):
- Nectin2 (nectin cell adhesion molecule 2): involved in, ISO
- Hs3st5 (heparan sulfate-glucosamine 3-sulfotransferase 5): involved in, IEA; ISO
- Trim62 (tripartite motif-containing 62): involved in, ISO
- Acp2 (acid phosphatase 2, lysosomal): involved in, ISO

Further genes annotated to more specific terms (7):
Bsg, Ch25h, Lgals1, Lgals5, P4hb, Smpd1, Tmprss4

GO term: regulation of viral entry into host cell
Any process that modulates the frequency, rate or extent of the viral entry into the host cell.
Identifier: GO:0046596
Synonyms: regulation of viral penetration into host cell
Parent terms: is a modulation by symbiont of entry into host; is a regulation of viral life cycle
Regulates: regulates symbiont entry into host cell
Child terms with annotated genes: positive regulation of viral entry into host cell (6); regulation of fusion of virus membrane with host plasma membrane (1)
